CRAMP1 (Homo sapiens): relations recorded in curated interaction databases

CRAMP1 interacts with AKAP11 (IntAct/BioGRID) [PMID 28514442, 33961781]; ARHGEF9 (IntAct) [PMID 32203420]; ARIH1 (IntAct/BioGRID) [PMID 28514442, 33961781]; BRSK2 (IntAct/BioGRID) [PMID 32707033]; CNTFR (IntAct) [PMID 21900206]; CPNE7 (BioGRID) [PMID 33961781]; CSNK1D (IntAct) [PMID 21900206]; DCAF15 (BioGRID) [PMID 31452512]; ESR2 (BioGRID) [PMID 29509190]; FTL (BioGRID) [PMID 33961781]; GON4L (IntAct/BioGRID) [PMID 28514442, 33961781]; GOPC (BioGRID) [PMID 33961781]; GTF2IRD1 (BioGRID) [PMID 33961781]; H2AC11 (BioGRID) [PMID 33961781]; H2AC13 (BioGRID) [PMID 33961781]; H2AC15 (BioGRID) [PMID 33961781]; H2AC16 (BioGRID) [PMID 33961781]; H2AC17 (BioGRID) [PMID 33961781]; H2AC20 (BioGRID) [PMID 33961781]; H2AJ (BioGRID) [PMID 33961781]; H2AX (IntAct/BioGRID) [PMID 28514442, 33961781]; H2BC1 (IntAct/BioGRID) [PMID 26186194, 28514442, 33961781]; H2BC10 (BioGRID) [PMID 33961781]; H2BC26 (BioGRID) [PMID 33961781]; H2BC4 (BioGRID) [PMID 33961781].
CRAMP1 interacts with H2BC6 (BioGRID) [PMID 33961781]; H2BC7 (BioGRID) [PMID 33961781]; H2BC8 (BioGRID) [PMID 33961781]; HNRNPL (BioGRID) [PMID 28611215]; LCN1 (BioGRID) [PMID 33961781]; MAGEA9 (BioGRID) [PMID 33961781]; MAGEA9B (BioGRID) [PMID 33961781]; MAGEE1 (IntAct/BioGRID) [PMID 28514442, 33961781]; NPAT (IntAct/BioGRID) [PMID 28514442, 33961781]; PIPSL (BioGRID) [PMID 33961781]; PPP4R2 (IntAct/BioGRID) [PMID 28514442, 33961781]; PPP4R3A (IntAct/BioGRID) [PMID 28514442, 33961781]; PPP4R3B (IntAct/BioGRID) [PMID 28514442, 33961781]; RPAP2 (BioGRID) [PMID 35271311]; SEPTIN2 (IntAct) [PMID 21900206]; SS18L2 (IntAct/BioGRID) [PMID 28514442, 33961781]; TOP3B (BioGRID) [PMID 35748872]; USP20 (IntAct/BioGRID) [PMID 28514442, 33961781]; USP33 (BioGRID) [PMID 33961781]; YTHDC1 (BioGRID) [PMID 34048709].